Gene set: CCL21
Species: Homo sapiens
Database: Harmonizome dataset DGIdb Drug Targets 2026
Description: chemokine (C-C motif) ligand 21. This antimicrobial gene is one of several CC cytokine genes clustered on the p-arm of chromosome 9. Cytokines are a family of secreted proteins involved in immunoregulatory and inflammatory processes. The CC cytokines are proteins characterized by two adjacent cysteines. Similar to other chemokines the protein encoded by this gene inhibits hemopoiesis and stimulates chemotaxis. This protein is chemotactic in vitro for thymocytes and activated T cells, but not for B cells, macrophages, or neutrophils. The cytokine encoded by this gene may also play a role in mediating homing of lymphocytes to secondary lymphoid organs. It is a high affinity functional ligand for chemokine receptor 7 that is expressed on T and B lymphocytes and a known receptor for another member of the cytokine family (small inducible cytokine A19). [provided by RefSeq, Sep 2014] (NCBI Entrez Gene Database, 6366)
Link: https://dgidb.org/results?searchType=drug&searchTerms=CCL21
Set type: drug
Association: protein-drug associations by data aggregation and curation
Measurement: association by data aggregation

Genes (2):
ACKR4 CCR7
